GO term: negative regulation of defense response to bacterium
Species: Arabidopsis thaliana
Database: Gene Ontology annotations
Description: Any process that stops, prevents or reduces the frequency, rate or extent of defense response to bacterium.
Identifier: GO:1900425
Synonyms: down regulation of defence response to bacteria; down regulation of defence response to bacterium; down regulation of defense response to bacteria; down regulation of defense response to bacterium; down-regulation of defence response to bacteria; down-regulation of defence response to bacterium
Parent terms: is a negative regulation of response to biotic stimulus; is a negative regulation of defense response; is a negative regulation of response to external stimulus; is a regulation of defense response to bacterium
Regulates: negatively regulates defense response to bacterium
Aspect: biological process
Evidence codes: IDA direct assay; IMP mutant phenotype

Genes annotated directly (17):
- AHL20 (AT-hook motif nuclear-localized protein 20): involved in, IMP PMID:20738724
- AT1G26190 (Phosphoribulokinase / Uridine kinase family): involved in, IMP PMID:25185123
- AT1G33970 (P-loop containing nucleoside triphosphate hydrolases superfamily protein): acts upstream of or within, IMP PMID:29958083
- AT1G51090 (Heavy metal transport/detoxification superfamily protein): acts upstream of or within, IMP PMID:27917181
- AT3G12620 (Protein phosphatase 2C family protein): involved in, IDA PMID:27494702
- AT3G28450 (Leucine-rich repeat protein kinase family protein): involved in, IMP PMID:24388849
- AT5G18650 (CHY-type/CTCHY-type/RING-type Zinc finger protein): acts upstream of or within, IMP PMID:23403577
- AT5G39670 (Calcium-binding EF-hand family protein): acts upstream of or within, IMP PMID:29449432
- AT5G48650 (Nuclear transport factor 2 (NTF2) family protein with RNA binding (RRM-RBD-RNP motifs) domain-containing protein): acts upstream of or within, IMP PMID:30456348
- AT5G62570 (Calmodulin binding protein-like protein): acts upstream of or within, IMP PMID:24134885
- ATSBT5.2 (Subtilisin-like serine endopeptidase family protein): acts upstream of or within, IMP PMID:27685353
- CPK28 (calcium-dependent protein kinase 28): involved in, IDA PMID:25525792
- FZL (FZO-like protein): acts upstream of or within, IMP PMID:27898102
- HLECRK (lectin-receptor kinase): acts upstream of or within, IMP PMID:22346749
- TXR1 (Protein Transporter, Pam16): involved in, IMP PMID:24153405
- UMAMIT36 (nodulin MtN21 /EamA-like transporter family protein): acts upstream of or within, IMP PMID:26484750
- WRKY4 (WRKY DNA-binding protein 4): involved in, IMP PMID:18570649
